Organism: Homo sapiens
Source: ChEA3 tissue library, pancreas
Content: genes co-expressed with the factor in samples of this tissue

Co-expressed genes (300):
BCAS1, AOC1, TJP3, VSIG1, RNPEPL1, CTSE, CAPN5, DNM2, CTDSP1, SLC9A1, VSIG2, CDHR2, CDHR5, MVP, TM4SF5, MUC5AC, SLC67A1, FA2H, SACK1E, IL17RE, VILL, MGLL, NR1I2, EFNB1, SRC,
MUC3A, CORO2A, SLC35C1, AMN, AC073150.6, B3GNT6, TP53I11, CAPN9, RASSF7, EPS8L3, ZBTB7A, PRXL2B, PNPLA2, PNKD, MST1R, IL2RG, CBLC, TST, LFNG, MISP, MUC17, LAD1, HDAC11, LPCAT4, SLC44A4,
ENTPD8, TFF1, FHIP1B, SEMA4G, ACY3, HYAL1, ASL, PRR15L, FBP1, MAPK3, ZFPM1, ZBTB7C, ARHGEF16, GALNT6, TRIM15, FOXQ1, SMPD3, CIDEC, MYRF, TNFSF13, SIRT7, GALE, CDC42EP1, CYP2C18, RAB40C,
PKDCC, STXBP2, PKP3, FUT2, NAA60, FUT3, IRF7, ADAP1, ABTB1, TBX6, MTND4P19, PRKCD, MYH14, RASAL1, MSLN, CLDN18, PHETA1, RP11-400G3.5, MAP3K11, FUT6, MARK2, TECPR1, RHBDF1, JUP, CAPG,
ARHGAP27, PFKL, INAVA, ENTPD2, IQCE, ELMO3, HDHD3, BAIAP2L1, MNMIP1, ATG2A, ERN2, EPN1, CARD10, PCYT2, TMC5, SHROOM1, OSBPL5, MUCL3, KLK11, NOXA1, KCNE3, ANXA11, ABHD17C, REXO1, BRAT1,
KLC4, DGAT1, ELF3, EPN3, LGALS4, CLTB, KCNK6, CNKSR1, RP5-979D14.1, SH2D3A, SGSM3, HNF1A, BTBD2, MED25, ALDH3B1, FZR1, RAPGEFL1, FBLIM1, ZGPAT, RABEP2, TICAM1, RIPK3, PWWP2B, TRAPPC14, USH1C,
NFKB2, CAPN15, MTND4P20, BCAR1, CAPN10, ERBB3, PLA2G10, LZTS2, NBL1, SYNGR2, PML, NR1H3, LDHD, NHERF4, CCDC9, SLC12A9, SSH3, SHARPIN, ARRDC1, C6orf132, PPP1R1B, CD151, LGALS9, CDIPT, HECTD3,
GIPC1, SERINC2, SIGIRR, CES2, DGKQ, HID1, PRSS8, POLRMT, CACNB3, CRACR2B, EFHD2, FBXO46, DQX1, PLPP2, IGSF9, CYP2C58P, CLDN23, TRIP10, TLCD2, ZNF205, RARA, LMNTD2, SDCBP2, FBXW5, LPAR2,
RFX1, AXIN1, TMPRSS3, TNRC18, MAFK, CARNS1, LIME1, CNPPD1, RRBP1, RP11-359B20.1, SAMD10, BAIAP2L2, LLGL2, UBALD1, PGAP3, ZMYND15, LIPE, CAPN8, RAB25, KLHL25, LSR, FKBP8, ZBTB7B, PGAP6, TRADD,
FAM3A, SPIRE2, FASTK, SH3RF2, GSDMB, UNC93B1, OGFR, LRRC56, HGS, CD82, RFLNA, SH2D4A, ATP13A2, TMEM63B, ZNF213, ERBB2, ZNF526, SPATA2L, GRK2, PLEKHA6, KCNN4, ANKRD22, DEGS2, PIP5K1C, SYMPK,
FCGRT, TRIM11, RABL6, POLM, E4F1, KLK4, TRPM4, PLK3, ZYX, LTK, ZNF513, PTK6, CYP2C9, ACBD4, ATP6V0CP1, PSD4, LGALS3BP, ACE, ABHD17A, SRMS, BCL3, CYP2S1, SPSB3, VWA2, ACY1,
LRFN4, SFTA2, CNOT12, LMO4, PARP3, MIGA2, ADAM28, REG4, DUS1L, ICOSLG, SPATA20, RPS6KA1, MIER2, MGRN1, RNASET2, FAAP100, SULT1C2, SIX5, FAM3D, STAP2, NRBP2, MROH1, PLEKHG6, SLC68A2P, TRIM31

Transcription factor: CREB3L1 (cAMP responsive element binding protein 3 like 1)
